# regulation of membrane protein ectodomain proteolysis

Organism: Canis lupus familiaris
Source: Gene Ontology annotations
Aspect: biological process
Evidence codes: IEA electronic annotation

Any process that modulates the frequency, rate or extent of the proteolytic cleavage of transmembrane proteins and release of their ectodomain (extracellular domain).

Genes annotated directly (1):
- TSPAN17 (tetraspanin 17): involved in, IEA

Further genes annotated to more specific terms (16):
ADAM8, ADRA2A, APOE, IFNG, IL10, IL1B, LOC102154527, NRDC, PTPN3, SNX9, TIMP1, TIMP2, TIMP3, TIMP4, TNF, TNFRSF1B

Identifier: GO:0051043
Parent terms: is a regulation of proteolysis; is a regulation of protein catabolic process
Regulates: regulates membrane protein ectodomain proteolysis
Child terms with annotated genes: positive regulation of membrane protein ectodomain proteolysis (9); negative regulation of membrane protein ectodomain proteolysis (7)
